Organism: Homo sapiens
Source: GeneSigDB
Tissue: Breast
Study organism: Human
Platform: affy_HG-U95Av2
Source paper: PMID 15073102, Table1c1

Genes (11):
- DIAPH3 (diaphanous related formin 3)
- EXT1 (exostosin glycosyltransferase 1)
- FGF18 (fibroblast growth factor 18)
- TGFB3 (transforming growth factor beta 3)
- AP2B1 (adaptor related protein complex 2 subunit beta 1)
- MS4A7 (membrane spanning 4-domains A7)
- CCNE2 (cyclin E2)
- GSTM3 (glutathione S-transferase mu 3)
- SCUBE2 (signal peptide, CUB domain and EGF like domain containing 2)
- CDC42BPA (CDC42 binding protein kinase alpha)
- MELK (maternal embryonic leucine zipper kinase)

Signature: Breast_Glinsky04_12genes_survival
Table 1 Gene expression signatures predicting survival of breast cancer patients
